PMC8409086-JEV2-10-e12138-s003.xlsx-HEK Chitosan-Unnamed 3 EPHA3
Homo sapiens, Enrichr library Rummagene kinases

Study: PMC8409086
Set type: gene sets mined from supplementary tables of open-access papers
Resource: https://rummagene.com/

Genes (1016):
A2M, ABCE1, ABCF1, ABHD14B, ABI1, ABI3BP, ACAN, ACAT1, ACAT2, ACLY, ACOT7, ACP2, ACSL4, ACTB, ACTN1, ACTN4, ACTR1A, ACTR2, ACTR3, ADAM10, ADD1, ADGRL2, ADSS2, AGRN, AHCY,
AHNAK, AHSA1, AHSG, AIMP1, AKAP12, AKR1B1, AKR7A2, AKR7A3, AKR7L, ALB, ALCAM, ALDH7A1, ALDH9A1, ALDOA, ALDOC, ANP32A, ANP32B, ANP32CP, ANP32E, ANXA1, ANXA11, ANXA2, ANXA2P2, ANXA4, ANXA5,
ANXA6, ANXA7, AP1M1, AP3B1, AP3S1, AP3S2, APLP2, APMAP, APP, APRT, ARF3, ARF4, ARF5, ARF6, ARHGDIA, ARL1, ARL15, ARL2, ARL3, ARL8B, ARPC1A, ARPC2, ARPC3, ARPC4, ARPC5L,
ARRDC1, ATAD3A, ATAD3B, ATAD3C, ATIC, ATP1A1, ATP1B1, ATP1B3, ATP2B1, ATP5F1A, ATP5F1B, ATP5F1C, ATP5MG, ATP5MGL, ATP5PB, ATP5PO, ATP6AP2, ATP6V0D1, ATP6V1A, BAG6, BASP1, BCAP31, BGN, BLVRA, BPNT1,
BROX, BSG, BTN2A1, BTN2A2, BTN2A3P, BUB3, BZW1, C1QBP, C3, C4A, C4B, C4B_2, CAB39, CACNA2D1, CACNA2D2, CACYBP, CADM1, CALM1, CALR, CANX, CAP1, CAPZA1, CAPZB, CARHSP1, CASK,
CBR1, CCBE1, CCDC124, CCT2, CCT3, CCT4, CCT5, CCT6A, CCT7, CCT8, CD109, CD276, CD2AP, CD47, CD55, CD59, CD63, CD81, CD9, CDC37, CDC42, CDC50A, CDK1, CDK11A, CDK11B,
CDK4, CDKN2A, CENPB, CEP55, CFDP1, CFL1, CFL2, CHCHD3, CHMP1A, CHMP1B, CHMP2B, CHMP4B, CHMP4BP1, CHMP5, CHMP6, CKAP4, CKB, CLIC1, CLIC4, CLTC, CLU, CNN3, CNNM3, CNP, COCH,
COL12A1, COL14A1, COL18A1, COL4A2, COL5A1, COPA, COPB2, COPE, COPS6, COPS8, COPZ1, CORO1C, COX4I1, CPD, CPNE1, CPNE3, CPNE8, CPVL, CRKL, CRYZ, CSNK2A1, CSNK2A2, CSNK2A3, CSNK2B, CSPG4,
CSRP2, CTNNA1, CTNND1, CTR9, CTSD, CTTN, CXADR, CYB5B, CYC1, CYRIB, CYSTM1, DARS1, DBN1, DCN, DCTN1, DCTPP1, DDOST, DDX1, DDX17, DDX21, DDX39B, DDX3X, DDX47, DDX6, DHX15,
DHX9, DIABLO, DLAT, DLD, DLG1, DLG3, DLST, DNAJA1, DNAJA2, DNAJB6, DNAJC5, DNPH1, DRG1, DSC1, DSG1, DSG2, DSP, DSTN, DTYMK, DUSP3, DYNC1LI1, ECE1, ECHS1, EDIL3, EEF1A1,
EEF1A1P5, EEF1B2, EEF1D, EEF1E1, EEF1G, EEF2, EFNB1, EFTUD2, EGFLAM, EHD1, EHD4, EIF1AX, EIF1AY, EIF2A, EIF2S1, EIF2S3, EIF2S3B, EIF3B, EIF3C, EIF3CL, EIF3D, EIF3E, EIF3F, EIF3G, EIF3H,
EIF3I, EIF3M, EIF4A1, EIF4A2, EIF4A3, EIF4E, EIF4H, EIF5, EIF5A, EIF5AL1, EMG1, EMILIN2, ENAH, ENO1, ENPEP, EPB41, EPB41L2, EPB41L3, EPRS1, ERGIC1, ERLIN2, ERP29, ESD, ETF1, ETFA,
ETFB, EVA1B, EZR, F10, F11R, F2, F5, FAHD2A, FAHD2B, FARSA, FARSB, FASN, FBL, FBLN1, FDPS, FEN1, FERMT2, FKBP3, FKBP4, FLG2, FLNA, FLNB, FLOT1, FLOT2, FN1,
FNDC1, FSCN1, GALK1, GANAB, GAPDH, GART, GDI1, GDI2, GGH, GIPC1, GLA, GLIPR2, GLO1, GNA11, GNA13, GNAI1, GNAI2, GNAI3, GNAO1, GNAQ, GNAS, GNB1, GNB2, GOLGA7, GOT1,
GOT2, GPC1, GPC2, GPC3, GPC4, GPC6, GPI, GPS1, GRB2, GRPEL1, GSN, GSPT1, GSS, GSTK1, GSTM3, GSTO1, GSTP1, GTPBP4, H1-0, H1-10, H1-3, H2AJ, H2AZ2, H3-3A, H3-5,
HADH, HADHB, HAPLN3, HBA1, HBA2, HBB, HBD, HDAC2, HDHD5, HEBP1, HEXA, HEXB, HMGA1, HMGA2, HMGB1, HMGCS1, HNRNPA1, HNRNPA1L2, HNRNPA1L3, HNRNPC, HNRNPCL1, HNRNPCL2, HNRNPCL4, HNRNPD, HNRNPH1,
HNRNPK, HNRNPM, HNRNPR, HNRNPU, HP1BP3, HPRT1, HRAS, HS3ST3A1, HSD17B10, HSD17B4, HSP90AA1, HSP90AA4P, HSP90AB1, HSP90AB3P, HSP90B1, HSP90B2P, HSPA1B, HSPA2, HSPA4, HSPA5, HSPA8, HSPA9, HSPD1, HSPE1, HSPG2,
HSPH1, HTATSF1, HYOU1, IARS1, IDH1, IGF1R, IGF2BP1, IGSF10, IGSF3, IGSF8, ILF2, ILF3, IMMT, IMPDH2, INSR, IPO5, IPO7, IQGAP1, IRS4, ISOC1, IST1, ITGA1, ITGA2, ITGA4, ITGA5,
ITGA6, ITGAV, ITGB1, ITIH1, ITIH2, ITIH3, JAM3, JUP, KCTD12, KHDRBS1, KIF23, KIF5B, KPNA2, KPNB1, KRAS, KRT1, KRT10, KRT14, KRT16, KRT17, KRT2, KRT5, KRT6A, KRT6B, KRT6C,
KRT9, LAMA1, LAMA4, LAMA5, LAMB1, LAMB2, LAMC1, LAMP1, LAMP2, LAMTOR1, LARP1, LDHA, LDHB, LEO1, LGALS3BP, LIN7C, LLGL1, LMAN1, LMAN2, LNPEP, LPL, LRATD2, LRRC57, LRRC59, LSR,
LTF, LYN, M6PR, MACROH2A1, MACROH2A2, MAP2K1, MAPK1, MAPK3, MAPRE1, MARCKS, MARCKSL1, MAT2A, MBLAC2, MCAM, MCM2, MCM3, MCTS1, MDH1, MDH2, MESD, MFGE8, MITD1, MOB1A, MOV10, MPP1,
MPST, MPZL1, MRPL12, MRPL48, MRPL58, MRPS23, MRPS27, MRTO4, MSN, MT-CO2, MTHFD1, MVB12A, MYH10, MYH9, MYL12A, MYL12B, MYL6, MYO1B, NAA10, NAA15, NAA50, NACA, NAMPT, NANS, NAP1L1,
NAP1L4, NAPA, NAXE, NCAM1, NCSTN, NDNF, NDRG1, NDUFS3, NDUFV2, NECTIN2, NHERF1, NHERF2, NID1, NID2, NLE1, NME1, NME1-NME2, NME2, NME2P1, NONO, NOP58, NOTCH2, NPEPPS, NPM1, NPTN,
NRAS, NRP1, NRXN3, NTPCR, NUCLEOLIN, NUDC, NUDT21, NUDT5, OAT, OLA1, OLFML2B, OS9, OTUB1, P4HB, PA2G4, PABPC1, PABPC3, PABPC4, PACSIN2, PACSIN3, PAF1, PAFAH1B1, PAFAH1B2, PAFAH1B3, PAICS,
PARK7, PARP1, PCBD1, PCBP2, PCDH7, PCMT1, PCNA, PDCD10, PDCD5, PDCD6, PDCD6IP, PDHB, PDIA3, PDIA4, PDIA6, PEBP1, PEF1, PELP1, PFDN2, PFN1, PGAM1, PGAM4, PGD, PGK1, PGLS,
PGRMC1, PGRMC2, PHB1, PHB2, PHGDH, PITPNB, PKM, PLD3, PLP2, PLS3, PLXNB2, PMVK, PNP, PODXL2, POLR2E, POLR2G, POP1, PPA1, PPAT, PPIA, PPIB, PPM1G, PPP1CA, PPP2CA, PPP2R1A,
PPP2R2A, PRDX1, PRDX2, PRDX3, PRDX4, PRDX6, PRKACA, PRKAG1, PRKAR2A, PRKCSH, PRKDC, PRMT1, PROCR, PRPF19, PRPS1, PRSS23, PSAT1, PSMA1, PSMA2, PSMA3, PSMA4, PSMA5, PSMA6, PSMA7, PSMB1,
PSMB2, PSMB3, PSMB4, PSMB5, PSMB6, PSMB7, PSMC1, PSMC2, PSMC3, PSMC4, PSMC5, PSMC6, PSMD11, PSMD13, PSMD14, PSMD2, PSMD6, PSMD7, PSMD8, PSME3, PTBP1, PTGES3, PTGFRN, PTK7, PTP4A1,
PTPA, PTPRA, PTPRF, PTX3, PURA, PURB, PVR, PYCR3, PYGL, QDPR, RAB10, RAB11B, RAB13, RAB14, RAB18, RAB1B, RAB1C, RAB21, RAB22A, RAB23, RAB2A, RAB32, RAB34, RAB35, RAB4A,
RAB5A, RAB5B, RAB5C, RAB6A, RAB6C, RAB6D, RAB7A, RAB8A, RABAC1, RAC1, RAC3, RACGAP1, RACK1, RAD23B, RALA, RALB, RALY, RAN, RANBP1, RANGAP1, RAP1B, RAP1BL, RAP2B, RARS1, RBBP4,
RCC1, RCC2, RCN1, RDX, REEP5, RFC2, RFC4, RFC5, RHEB, RHOA, RHOG, RMDN3, RP2, RPA1, RPA2, RPL10A, RPL11, RPL12, RPL13, RPL14, RPL15, RPL17, RPL18, RPL18A, RPL21,
RPL22, RPL23, RPL23A, RPL24, RPL27, RPL27A, RPL28, RPL3, RPL30, RPL31, RPL35A, RPL38, RPL4, RPL5, RPL6, RPL7, RPL7A, RPL8, RPL9, RPLP0, RPLP0P6, RPLP2, RPN1, RPP30, RPS10,
RPS11, RPS13, RPS14, RPS15A, RPS16, RPS17, RPS18, RPS2, RPS20, RPS23, RPS24, RPS25, RPS26, RPS26P11, RPS27, RPS3, RPS3A, RPS4X, RPS5, RPS6, RPS7, RPS8, RPSA, RPSA2, RRAS,
RRAS2, RRM2, RSU1, RTCB, RTRAF, RUVBL1, RUVBL2, S100A9, SAR1B, SART3, SBDS, SCARB1, SCRIB, SDC2, SDC4, SDCBP, SDF4, SDK2, SEC22B, SERPINC1, SERPINF1, SERPINH1, SERPINI1, SET, SETSIP,
SF3A1, SF3B1, SF3B2, SF3B6, SFXN1, SH3GL1, SHISA2, SHMT1, SHMT2, SKP1, SLC16A1, SLC1A5, SLC25A10, SLC25A5, SLC29A1, SLC2A1, SLC38A1, SLC38A2, SLC39A10, SLC39A14, SLC39A6, SLC3A2, SLC7A1, SLIT2, SMPDL3B,
SNAP23, SNAP29, SNRNP200, SNRNP40, SNRPA1, SNRPD1, SNRPD2, SNRPD3, SNRPN, SNURF, SNX2, SNX3, SOD1, SPCS2, SPCS3, SPOCK1, SPTAN1, SRC, SRI, SRM, SRP54, SRP68, SRP72, SRPX, SRPX2,
SRRM2, SRSF1, SRSF7, SRSF9, SSBP1, SSR4, SSRP1, STAU1, STIP1, STK26, STMN1, STOM, STOML2, STRAP, STX12, STX2, STX3, STX4, STX7, STXBP3, SUB1, SULF2, SULT1A1, SULT1A2, SULT1A3,
SULT1A4, SUPT16H, SYNGR1, SYNGR2, TAGLN2, TALDO1, TARDBP, TCOF1, TCP1, TENM3, TFAM, TFRC, TGFBR3, TIMM44, TMED10, TMED4, TMED9, TMX1, TNC, TOLLIP, TOM1L1, TOMM22, TOP1, TOP2A, TPBG,
TPI1, TPM3, TPM4, TPT1, TPT1P8, TRAP1, TRIP13, TSG101, TSN, TSPAN9, TUBA1B, TUBB, TUBB2B, TUBB4B, TUFM, TXN, TXNDC17, U2AF2, UBA1, UBB, UBE2K, UBE2L3, UBE2L5, UBE2M, UBE2N,
UBE2NL, UBE2O, UBE2V2, UCHL1, UCHL3, UCK2, UMPS, UQCRC1, UQCRC2, VAMP3, VARS1, VAT1, VCAN, VCL, VCP, VDAC1, VDAC2, VDAC3, VIM, VPS25, VPS26A, VPS37B, VPS4A, VTA1, VWA1,
WDR1, WDR18, XRCC5, XRCC6, XYLT1, XYLT2, YARS1, YBX1, YES1, YKT6, YWHAB, YWHAE, YWHAG, YWHAH, YWHAQ, YWHAZ
